Disease: infantile hypophosphatasia
Species: Xenopus laevis
Database: Alliance of Genome Resources disease annotations
Description: A hypophosphatasia that has material basis in homozygous or compound heterozygosity mutation in the gene encoding tissue-nonspecific alkaline phosphatase (ALPL) on chromosome 1p36.
Identifier: DOID:0110914
Synonyms: HOPS; HPPI; phosphoethanolaminuria
Parent terms: is a hypophosphatasia
Evidence codes: IEA electronic annotation

Associated genes (2):
- alpl.L (alkaline phosphatase, liver/bone/kidney L homeolog): implicated via orthology, IEA based on ALPL (Hsa)
- alpl.S (alkaline phosphatase, liver/bone/kidney S homeolog): implicated via orthology, IEA based on ALPL (Hsa)
